# cell

Organism: Danio rerio
Source: Alliance of Genome Resources curated wild-type expression
Aspect: zebrafish anatomy
Further genes annotated only to more specific terms: 3009

Anatomical structure that has as its parts a maximally connected cell compartment surrounded by a plasma membrane.

Genes expressed here (24):
- rbm14a (RNA binding motif protein 14a): (Gastrula:Bud, immunohistochemistry) PMID:31636951; (Gastrula:Shield, immunohistochemistry) PMID:31636951; 1 more
- ago4 (argonaute RISC component 4): (Zygote:1-cell, RNA in situ) PMID:20448148
- aurkb (aurora kinase B): (Zygote:1-cell, immunohistochemistry) PMID:19543364
- ago3b (argonaute RISC catalytic component 3b): (Zygote:1-cell, RNA in situ) PMID:20448148
- gpr161b (G protein-coupled receptor 161b): (Gastrula:90%-epiboly, expression assay) PMID:33531430
- mgaa (MAX dimerization protein MGA a): (Gastrula:90%-epiboly, immunohistochemistry) PMID:24525188; (Gastrula:50%-epiboly, immunohistochemistry) PMID:24525188; 2 more
- ranbp2 (RAN binding protein 2): (Larval:Day 6, immunohistochemistry) PMID:31164446
- lef1 (lymphoid enhancer binding factor 1): (Larval:Protruding-mouth, RNA in situ) PMID:24642408
- gpr161a (G protein-coupled receptor 161a): (Gastrula:90%-epiboly, expression assay) PMID:33531430
- mphosph10 (M-phase phosphoprotein 10 (U3 small nucleolar ribonucleoprotein)): (Larval:Day 5, immunohistochemistry) PMID:30773582
- ago1 (argonaute RISC component 1): (Zygote:1-cell, RNA in situ) PMID:20448148
- ago2 (argonaute RISC catalytic component 2): (Zygote:1-cell, RNA in situ) PMID:20448148
- ptmab (prothymosin alpha b): (Hatching:Long-pec, immunohistochemistry) PMID:24032683
- tbxta (T-box transcription factor Ta): (Gastrula:90%-epiboly, RNA in situ) PMID:28736167
- pcnt (pericentrin): (Cleavage:4-cell, RNA in situ) PMID:29708497
- utp3 (UTP3 small subunit processome component): (Larval:Day 5, immunohistochemistry) PMID:30773582
- etv4 (ETS variant transcription factor 4): (Larval:Day 5, RNA in situ) PMID:24642408
- popdc1 (popeye domain cAMP effector 1): (Blastula:Oblong, immunohistochemistry) PMID:23019331; (Cleavage:64-cell, western) PMID:23019331; 22 more
- bmb (brambleberry): (Zygote:1-cell, immunohistochemistry) PMID:22863006
- coil (coilin p80): (Gastrula:Bud, immunohistochemistry) PMID:20357773
- znf574 (zinc finger protein 574): (Larval:Day 5, immunohistochemistry) PMID:21228005
- tango2 (transport and golgi organization 2 homolog (Drosophila)): (Zygote:1-cell, RNA in situ) PMID:36261532
- haus3 (HAUS augmin like complex subunit 3): (Larval:Day 5, immunohistochemistry) PMID:21228005
- lmna (lamin A): (Adult, immunohistochemistry) PMID:21479207

Identifier: ZFA:0009000
Synonyms: cells
Parent terms: is a anatomical structure; part of whole organism
Child terms with annotated genes: adaxial cell (407); yolk (131); blastomere (265); migratory slow muscle precursor cell (10); unfertilized egg (69); micropylar cell (1); auditory epithelial support cell (4); xanthoblast (5); iridoblast (5); structural cell (3); fertilized egg (10); hematopoietic cell (246); mural cell (12); stem cell (104); embryonic cell (121); ionocyte progenitor cell (6); neuron neural crest derived (282); glioblast (5); germ line cell (344); myoblast (40); fibroblast (3); chondroblast (6); ameloblast (3); odontoblast (8); osteoblast (12); ciliated cell (20); epithelial cell (207); circulating cell (2); osteoclast (6); glial cell (71); neurectodermal cell (9); mesenchymal cell (14); fat cell (13); pigment cell (111); exocrine cell (3); endocrine cell (85); electrically active cell (1366); absorptive cell (3); barrier cell (107); motile cell (177); ectodermal cell (6); mesodermal cell (5); endodermal cell (40); Merkel cell (1); hatching gland cell (5); keratin accumulating cell (17); mucus secreting cell (85); myelin accumulating cell (8); adrenal medulla cell (1); stromal cell (31); melanoblast (15); neutrophilic promyelocyte (1); acinar cell (5); muscle precursor cell (5); neuroepithelial cell (22); neuromast mantle cell (12); neuromast support cell (25); somatic cell (13); lens fiber cell (13)
